Organism: Homo sapiens
Source: Gene Ontology annotations
Aspect: biological process
Evidence codes: IDA direct assay

Genes annotated directly (1):
- ENTPD7 (ectonucleoside triphosphate diphosphohydrolase 7): involved in, IDA PMID:11278936

GO term: UTP catabolic process
The chemical reactions and pathways resulting in the breakdown of UTP, uridine (5'-)triphosphate.
Identifier: GO:0046052
Synonyms: UTP breakdown; UTP catabolism; UTP degradation; UTP hydrolysis
Parent terms: is a nucleoside triphosphate catabolic process; is a pyrimidine ribonucleoside triphosphate catabolic process; is a pyrimidine ribonucleotide catabolic process; is a UTP metabolic process
